# regulation of organ morphogenesis (GO:2000027)

Organism: Caenorhabditis elegans
Source: WormEnrichr library GO Biological Process GeneRIF Predicted zscore
Set type: genes predicted for the term from their co-expression with genes already linked to it

Genes (200):
afd-1, agr-1, arrd-4, asd-2, atf-2, atf-6, bath-38, bath-9, baz-2, bed-2, bet-2, C05A9.2, C05D9.7, C05E11.3, C06B8.7, C08F1.11, C16H3.3, C17G1.5, C17H11.6, C40A11.6, C44H9.7, C45B11.6, cam-1, cbp-1, cdh-3,
ced-11, ceh-20, ceh-27, ceh-34, ceh-58, ceh-6, cest-17, cey-1, cfz-2, chd-3, chd-7, chts-1, cnt-2, coh-1, cpg-24, crb-1, cst-1, cutl-2, cutl-28, cwn-2, daf-19, ddr-2, dep-1, dex-1, dgn-1,
din-1, dip-2, dlg-1, dpy-21, dpy-22, dpy-27, dsh-1, dyf-7, ebax-1, EEED8.15, EEED8.2, egl-30, egl-46, elt-6, epc-1, ergi-1, eri-12, eya-1, F10G8.8, F11D5.1, F13E9.11, F14B4.1, F20C5.6, F26E4.7, F33E2.5,
F33G12.6, F35D2.3, F38B6.6, F46H5.4, F47G4.4, F52G3.1, F53B3.5, F57A8.1, F57G12.1, F58H1.5, F59B2.8, F59C12.3, faxc-1, fbxb-101, fbxc-40, fbxc-51, fkb-7, flcn-1, frm-2, gei-4, gldi-4, gogo-1, grdn-1, ham-2, hbl-1,
hlb-1, hlh-14, hmg-1.2, hmp-1, hpk-1, ifa-3, igcm-3, igcm-4, ina-1, inx-3, jmjd-3.1, K01A2.3, K02E7.5, K04B12.2, K09F5.6, kal-1, ldb-1, let-19, let-526, lgl-1, lin-17, lit-1, lrch-1, lron-11, M03D4.4,
mab-20, madd-2, magu-2, mec-8, mig-10, mig-13, mig-15, mig-2, miz-1, mps-2, nab-1, ncam-1, ncx-3, nhr-25, nhr-46, nlr-1, nra-3, nsy-1, nsy-4, osg-1, pat-9, pha-4, pkn-1, plx-2, pmk-3,
pros-1, ptp-3, pxd-1, R03H10.2, R148.5, rabr-1, rgl-1, rig-1, rsf-1, sax-3, sdn-1, set-19, set-20, sfrp-1, skr-21, somi-1, sox-2, spc-1, spig-12, sto-1, sup-12, sup-37, syd-2, syd-9, syg-2,
T02E9.5, T09B4.5, T26C12.3, tbx-2, tlp-1, toca-1, tsp-17, ttyh-1, twf-2, unc-115, unc-130, unc-5, unc-6, unc-62, unc-84, vab-3, W03G11.4, W04A8.4, Y119C1B.10, Y65A5A.1, zag-1, zfp-1, zig-10, ZK484.3, ZK512.1
